# mRNA functions: processing: hnRNP

Organism: Caenorhabditis elegans
Source: WormCat

Genes (7):
hrpr-1, hrpf-2, hrpf-1, hrpa-2, tofu-2, hrpu-1, hrpa-1
